Organism: Homo sapiens
Source: Probes & Drugs

Targets (4):
- HDAC1 (histone deacetylase 1): cellular pActivity 6.38
- HDAC2 (histone deacetylase 2): cellular pActivity 6.0
- HDAC3 (histone deacetylase 3): cellular pActivity 6.0
- NCOR2 (nuclear receptor corepressor 2): cellular pActivity 6.0

Compound: HD-TAC2
